CCDC107 (Homo sapiens): relations recorded in MSigDB transcription factor motif sets

CCDC107 has its expression controlled by E2F1; NKX2-1; NRF1; POU3F2; REL; RELA.